# SYK

Organism: Homo sapiens
Source: Harmonizome dataset Pathway Commons Protein-Protein Interactions
Set type: interacting protein
Association: protein-protein associations from low-throughput or high-throughput protein-protein interaction data
Measurement: association by data aggregation

spleen tyrosine kinase. This gene encodes a member of the family of non-receptor type Tyr protein kinases. This protein is widely expressed in hematopoietic cells and is involved in coupling activated immunoreceptors to downstream signaling events that mediate diverse cellular responses, including proliferation, differentiation, and phagocytosis. It is thought to be a modulator of epithelial cell growth and a potential tumour suppressor in human breast carcinomas. Alternatively spliced transcript variants encoding different isoforms have been found for this gene. [provided by RefSeq, Mar 2010] (NCBI Entrez Gene Database, 6850)

Genes (1727):
AAK1 AARS1 ABCD3 ABCE1 ABI1 ABI2 ABL1 ABL2 ABR ACACA ACAP2 ACAT1 ACO2 ACOT11 ACOT8 ACOX1 ACOX3 ACP1 ACSF2 ACSM3 ACTB ACTC1 ACTL6A ACTN4 ACTR2
ACTR3 ACVR1 ACVR1B ACVR2B ADAM10 ADAM28 ADAMTSL4 ADCK1 ADK ADRM1 AFDN AFF4 AGK AGRN AHNAK AHRR AIDA AIMP1 AIMP2 AK2 AKR7A2 AKT1 AKT1S1 AKT2 AKT3
ALB ALDH18A1 ALDH3A2 ALDOA ALPK3 ALYREF ANAPC5 ANAPC7 ANKFY1 ANKHD1 ANKRD11 ANKRD17 ANP32A ANP32B ANXA1 ANXA11 ANXA2 ANXA3 ANXA4 ANXA5 ANXA6 ANXA7 ANXA9 AP1G1 AP1M2
AP1S1 AP2A1 AP2A2 AP2B1 AP2M1 AP2S1 AP3B1 AP3D1 AP3M1 AP3S1 APBB1IP APOB APOE APP APPL2 APRT AR ARAF ARAP1 ARAP3 ARCN1 ARF1 ARF4 ARF5 ARF6
ARFGEF1 ARFGEF2 ARFRP1 ARG1 ARHGAP1 ARHGAP17 ARHGAP18 ARHGAP35 ARHGAP8 ARHGEF1 ARHGEF10L ARHGEF2 ARHGEF26 ARL1 ARL15 ARL2 ARL5A ARL6IP1 ARL8A ARL8B ARPC3 ASAH1 ASPSCR1 ATAD3A ATAD3B
ATF2 ATG3 ATG5 ATG7 ATM ATP2A2 ATP5F1A ATP5F1B ATP5F1C ATP5ME ATP6V0C ATP6V0D1 ATP6V1A ATP6V1B2 ATP6V1C1 ATP6V1C2 ATP6V1D ATP6V1E1 ATP6V1G1 ATP6V1H ATR ATXN2L AURKA AURKB AXL
AZI2 B2M BAIAP2 BAZ1A BAZ1B BCAP29 BCAP31 BCAR1 BCCIP BCR BET1 BIN1 BLNK BLOC1S1 BLOC1S2 BLOC1S4 BLOC1S5 BLOC1S6 BLVRB BMP2K BMPR1A BNIP1 BOLA2 BRAF BRD3
BRD4 BRK1 BTC BTK BUB3 BYSL C2CD5 CAB39 CACYBP CAD CADPS2 CALCOCO2 CALM1 CALR CAMK1D CAMK2B CAMK2D CAMK2G CAMKK2 CANX CAPN1 CAPNS1 CAPRIN1 CAPZA1 CAPZB
CASK CAT CAVIN1 CBL CBLB CBX3 CCAR1 CCDC50 CCND1 CCNH CCNT1 CCT2 CCT3 CCT4 CCT5 CCT6A CCT7 CCT8 CD19 CD22 CD247 CD28 CD2AP CD37 CD3E
CD3G CD4 CD72 CD79A CD79B CD80 CD86 CDC23 CDC37 CDC42 CDC42BPB CDC42BPG CDC42SE2 CDC5L CDIPT CDK1 CDK11A CDK12 CDK13 CDK2 CDK3 CDK4 CDK5 CDK7 CDK9
CENPV CEP43 CFL1 CHCHD3 CHD3 CHD4 CHEK1 CHLSN CHMP1A CHMP1B CHMP2A CHMP4B CHMP5 CHMP6 CHP1 CIB1 CIRBP CISD2 CKAP4 CKAP5 CLASP2 CLCN7 CLIC1 CLK1 CLN5
CLPB CLTA CLTC CNBP CNN2 CNOT1 CNPY3 CNTRL COASY COG3 COG4 COG5 COL8A1 COMMD3 COPA COPB1 COPB2 COPE COPG1 COPZ1 COQ8A CORO1C CPLX1 CPNE1 CPNE3
CPSF6 CPSF7 CRKL CSE1L CSF2RB CSF3R CSK CSNK1A1 CSNK1D CSNK1E CSNK1G3 CSNK2A1 CSNK2A2 CSNK2B CTNNB1 CTNND1 CTSA CTSD CTSH CTTN CUX1 CYCS CYFIP2 DAPP1 DARS1
DAZAP1 DBN1 DBNL DCD DCK DCTN2 DCTN3 DCTPP1 DDB1 DDOST DDR1 DDX1 DDX17 DDX18 DDX20 DDX21 DDX39B DDX3X DDX42 DDX5 DDX6 DECR1 DGKK DGKQ DHX15
DHX16 DHX30 DHX9 DIAPH1 DIDO1 DLAT DLST DNAJC10 DNAJC13 DNAJC7 DNM1L DNM2 DNMBP DNMT1 DOCK1 DOCK5 DOCK6 DOK1 DOK2 DOP1B DRG1 DSC1 DSG1 DSP DST
DTNBP1 DUSP3 DYNC1H1 DYNC1I2 DYNC1LI1 DYNC1LI2 DYNLL1 DYNLRB1 DYRK1A EBNA1BP2 ECPAS ECSIT EDC4 EEA1 EEF1B2 EEF1D EEF1G EEF2 EFTUD2 EGF EGFR EHD1 EHD4 EIF2AK1 EIF2AK4
EIF2B1 EIF2B2 EIF2B3 EIF2B4 EIF2B5 EIF2D EIF2S1 EIF3A EIF3B EIF3C EIF3D EIF3E EIF3F EIF3G EIF3H EIF3I EIF3J EIF3K EIF3L EIF4A3 EIF4E EIF4G1 EIF4G2 EIF4H ELAVL1
ELMO3 EMD ENO1 EPB41L2 EPB41L5 EPHA2 EPHA7 EPHB1 EPHB2 EPHB4 EPN1 EPOR EPPK1 EPRS1 EPS15 EPS15L1 EPS8 EPS8L2 EPS8L3 ERBB2 ERBB3 ERBB4 ERBIN EREG ERGIC1
ERGIC2 ERGIC3 ERLIN1 ERLIN2 ESD ESYT1 ETF1 EWSR1 EXOC1 EXOC2 EXOC3 EXOC4 EXOC5 EXOC6 EXOC7 EXOC8 EXOSC10 EXPH5 EZR FAM120A FARSB FASN FBL FBXO22 FCER1A
FCER1G FCGR1A FCGR2A FCGR2C FCGR3A FCRL3 FER FERMT1 FERMT3 FGA FGB FGD3 FGD4 FGF1 FGF10 FGF16 FGF17 FGF18 FGF19 FGF2 FGF20 FGF22 FGF23 FGF3 FGF4
FGF5 FGF6 FGF7 FGF8 FGF9 FGFR1 FGFR1OP2 FGFR2 FGFR3 FGFR4 FGG FGR FIG4 FKBP4 FLG2 FLII FLNA FLNB FLNC FLOT1 FN1 FNBP1L FOS FRMPD3 FRS2
FRYL FSCN1 FUBP1 FUBP3 FUS FYN G3BP1 GAA GAB1 GAB2 GADD45GIP1 GAK GALC GALK1 GANAB GAPDH GAPVD1 GART GBA1 GBF1 GCN1 GCSAM GDI2 GEMIN4 GEMIN5
GFPT1 GIGYF2 GLRX3 GLYR1 GM2A GMPS GNA11 GNAI1 GNAI2 GNAI3 GNAQ GNAS GNB1 GNB1L GNB2 GNB3 GNB4 GNB5 GNG10 GNG11 GNG12 GNG13 GNG2 GNG3 GNG4
GNG5 GNG7 GNG8 GNGT1 GNGT2 GNL3 GOLGA2 GOLGA7 GOLGB1 GOLIM4 GOLPH3 GOLPH3L GOLT1B GOPC GOSR1 GOSR2 GP1BB GP6 GPRC5A GRAMD1A GRAP2 GRB2 GRIPAP1 GRTP1 GRWD1
GSK3A GSK3B GSN GSTK1 GSTP1 GTF2B GTF2I GTPBP1 GYS1 H1-1 H1-10 H1-4 H2BC13 H3-4 H4C6 HACD3 HADHA HAUS1 HAUS3 HAX1 HBA2 HBE1 HBEGF HBG1 HBG2
HBZ HCFC1 HCK HCLS1 HDAC1 HDAC2 HDAC3 HDAC4 HDAC6 HDAC9 HEATR1 HEBP1 HGS HIP1 HIP1R HIPK1 HK2 HLA-B HLA-C HLA-E HMGA1 HMGB1 HMGB2 HNRNPA0 HNRNPA1
HNRNPA2B1 HNRNPA3 HNRNPAB HNRNPC HNRNPD HNRNPDL HNRNPF HNRNPH1 HNRNPH3 HNRNPK HNRNPL HNRNPM HNRNPR HNRNPU HNRNPUL1 HNRNPUL2 HOOK1 HOOK2 HP1BP3 HRNR HSD17B10 HSD17B4 HSP90AA1 HSP90AB1 HSP90B1
HSPA1B HSPA4 HSPA5 HSPA8 HSPA9 HSPB1 HSPD1 HSPE1 HSPH1 HTATSF1 HTT IARS1 IBTK IDS IGF2BP1 IGF2BP2 IGF2BP3 IGF2R IGHE IGHG1 IGHG2 IGHG3 IGHG4 IGKC IGKV1-5
IGKV4-1 IGLC1 IGLC2 IGLC3 IGLC6 IKBKE IKZF1 IL15RA IL2 IL2RA IL2RB IL2RG ILF2 ILF3 ILK ILKAP IMMT INPP5D INPPL1 IPCEF1 IPO5 IPO7 IQGAP1 IQGAP2 IQGAP3
IRF9 IRS1 IRS2 IST1 ITGA2B ITGA4 ITGA5 ITGAV ITGB2 ITGB3 ITGB4 ITK ITPK1 ITPR1 ITPR2 ITPR3 ITSN2 JAK1 JAK2 JAK3 JUN JUP KARS1 KDR KHDRBS1
KHSRP KIDINS220 KIF11 KIF1A KIF20B KIF2A KIF2C KIF4A KIF5B KIFC1 KIT KITLG KL KLB KLC1 KLC2 KLC4 KLRC2 KLRD1 KLRG1 KLRK1 KNTC1 KPNA2 KPNB1 KRT1
KRT10 KRT13 KRT14 KRT15 KRT16 KRT17 KRT18 KRT19 KRT2 KRT4 KRT5 KRT6A KRT6B KRT7 KRT73 KRT77 KRT78 KRT8 KRT80 KRT9 KTN1 LAMB2 LAMP1 LAMP2 LAMTOR3
LANCL1 LARP1 LARP4B LARS1 LAT LAT2 LAX1 LCK LCP2 LDHA LEMD3 LGALS1 LGALS3BP LGMN LGR5 LIMA1 LIMK1 LIMK2 LIN7C LMNA LMNB1 LMO7 LONP1 LRBA LRCH4
LRP10 LRPPRC LRRC59 LRRFIP1 LSG1 LSM14A LSM3 LYN LYPLA1 LYPLA2 LYZ MACF1 MACROD1 MACROH2A1 MAD2L1 MAL MAP1B MAP1S MAP2K2 MAP2K3 MAP2K4 MAP3K11 MAP3K2 MAP3K3 MAP3K4
MAP3K7 MAP4 MAP4K1 MAP4K2 MAP4K5 MAPK1 MAPK10 MAPK11 MAPK13 MAPK14 MAPK3 MAPK6 MAPK7 MAPK8 MAPK8IP3 MAPK9 MAPKAPK2 MAPKAPK3 MAPRE1 MAPT MARK1 MARK2 MARK3 MARK4 MARS1
MATR3 MAX MBNL1 MCM2 MCM4 MCM5 MCM7 MDN1 MELK MEMO1 MET MIF MLEC MLLT1 MNAT1 MOB1B MON2 MOSPD2 MRE11 MRPL19 MRPL43 MRPS23 MRTO4 MS4A2 MSH6
MSN MTHFD1 MTOR MTREX MVB12A MVP MYBBP1A MYC MYD88 MYH9 MYL6 MYO18A MYO6 MYO7B MYOF NAA15 NAA38 NAAA NACA NAGLU NAP1L1 NAPA NAPG NAT10 NCAPG
NCK1 NCK2 NCKAP1 NCSTN NDUFA2 NDUFS1 NDUFS3 NEDD1 NEDD4 NEK11 NEK6 NEK9 NEU1 NF1 NF2 NFAM1 NFKB1 NFKBIA NIBAN2 NIP7 NKIRAS2 NLK NONO NOP2 NOP56
NPM1 NQO1 NQO2 NRAS NRBP1 NRG1 NRG2 NRG3 NRG4 NSF NSMCE3 NSUN2 NTPCR NTRK1 NUAK1 NUCLEOLIN NUDC NUDT21 NUMA1 NUP155 NUP188 NUP210 NUP214 NUP50 NUP93
OSBP OSBPL10 OSBPL11 OSBPL3 OSBPL8 OXSR1 PABPC1 PABPC4 PACSIN2 PAFAH1B3 PAG1 PAICS PAK4 PARP1 PCBP1 PCBP2 PCM1 PCMT1 PCTP PCYOX1 PDCD10 PDCD4 PDCD6 PDCD6IP PDE4A
PDGFA PDGFB PDGFRA PDGFRB PDHA1 PDHB PDIA4 PDPK1 PDS5A PDS5B PDZD8 PES1 PFDN2 PFKL PFKP PFN1 PGAM5 PHB1 PHB2 PHF5A PHGDH PHLDA2 PHLDA3 PI4KA PICALM
PICK1 PIGK PIK3AP1 PIK3C2B PIK3CA PIK3CB PIK3CD PIK3CG PIK3R1 PIK3R2 PIK3R3 PIK3R4 PIK3R5 PIK3R6 PIM1 PIN1 PIP4K2C PIP5K1A PIP5K1B PIP5K1C PITPNA PITPNB PITPNM1 PKM PKMYT1
PKN1 PKN2 PKN3 PLA2G4A PLA2G4B PLCG1 PLCG2 PLEC PLEK2 PLEKHA1 PLEKHA2 PLEKHA5 PLEKHA7 PLEKHF2 PLEKHG3 PLEKHH1 PLIN3 PLK4 PLS1 PMF1 PMVK PNP POLR1A POLR1C POU2AF1
PPA1 PPIA PPID PPIH PPIL1 PPL PPM1A PPM1B PPP1CA PPP1CB PPP1CC PPP1R7 PPP1R9B PPP2CA PPP2R1A PPP2R1B PPP2R2A PPP4R3A PPP5C PPT1 PRAF2 PRDX1 PRDX2 PRDX6 PRKAA1
PRKAA2 PRKAB1 PRKAB2 PRKACA PRKAG1 PRKAG2 PRKAR2A PRKCA PRKCB PRKCD PRKCQ PRKCSH PRKD1 PRKD2 PRKDC PRMT1 PRMT5 PRPF19 PRPF3 PRPF4 PRPF6 PRPF8 PRRC2C PSAP PSEN1
PSMA1 PSMA2 PSMA4 PSMA6 PSMA7 PSMB1 PSMB2 PSMB4 PSMC1 PSMC2 PSMC3 PSMC4 PSMC5 PSMC6 PSMD1 PSMD11 PSMD12 PSMD13 PSMD2 PSMD3 PSMD4 PSMD9 PSME3 PTBP1 PTGES3
PTK2 PTK2B PTP4A1 PTPN1 PTPN11 PTPN18 PTPN23 PTPN6 PTPN9 PTPRO PUF60 PUM1 PXN PYCR1 QARS QKI RAB10 RAB11B RAB13 RAB14 RAB17 RAB18 RAB19 RAB1A RAB1B
RAB20 RAB21 RAB23 RAB25 RAB2A RAB33B RAB35 RAB3GAP1 RAB3GAP2 RAB43 RAB5A RAB5B RAB5C RAB6A RAB7A RAB8A RAB9A RABAC1 RABEP1 RABL2A RABL3 RABL6 RAC1 RAC2 RACGAP1
RACK1 RAD50 RALA RALB RAN RANBP1 RANBP17 RANBP2 RANGAP1 RAP1A RAP1B RAP1GDS1 RAP2B RAPGEF4 RARS1 RASA1 RASL11A RAVER1 RB1 RBBP7 RBM14 RBM3 RBM4 RBMX RBX1
RCC1 RCC2 RELA REPS1 RFC4 RHEB RHOA RHOF RHOG RHOT1 RHOT2 RIC8A RIF1 RIMS1 RIN1 RINT1 RIPK2 RMND1 ROCK1 RPA1 RPL10 RPL10A RPL11 RPL12 RPL13
RPL13A RPL14 RPL15 RPL17 RPL18 RPL18A RPL19 RPL21 RPL22 RPL23 RPL23A RPL24 RPL26 RPL27 RPL27A RPL3 RPL30 RPL31 RPL32 RPL35 RPL35A RPL37A RPL38 RPL4 RPL5
RPL6 RPL7 RPL7A RPL8 RPLP0 RPLP1 RPN1 RPN2 RPS10 RPS11 RPS12 RPS13 RPS14 RPS15A RPS16 RPS18 RPS19 RPS2 RPS20 RPS21 RPS23 RPS24 RPS25 RPS26 RPS27
RPS28 RPS29 RPS3 RPS3A RPS4X RPS5 RPS6 RPS6KA1 RPS6KA2 RPS6KA3 RPS6KA4 RPS6KA5 RPS6KA6 RPS6KB1 RPS6KB2 RPS7 RPS8 RPS9 RPSA RRAS RRAS2 RRBP1 RSF1 RSL1D1 RSU1
RTN3 RUFY1 RUVBL1 RUVBL2 S100A7 S100A8 S100A9 SACK1A SACK1H SACM1L SAR1A SAR1B SARS1 SART3 SCAMP1 SCAMP2 SCAMP3 SCAMP4 SCAP SCARB2 SCFD1 SCFD2 SCP2 SCRIB SCYL1
SDCBP SDF4 SDHA SDHB SEC16A SEC22B SEC23A SEC23B SEC24C SEC31A SEC61A1 SEC61B SEC61G SEL1L SELENBP1 SELPLG SEPTIN10 SEPTIN11 SEPTIN14 SEPTIN2 SEPTIN7 SEPTIN8 SEPTIN9 SERBP1 SERPINB12
SF1 SF3A1 SF3B1 SF3B2 SF3B3 SF3B4 SFPQ SFT2D2 SFT2D3 SGK3 SGPL1 SH2B2 SH2D2A SH2D3A SH3BP1 SH3BP2 SH3BP5 SH3GL2 SH3GLB1 SH3GLB2 SH3KBP1 SHB SHC1 SHD SIGMAR1
SIK2 SIK3 SIRPB1 SIT1 SKP1 SLA SLC25A33 SLC25A5 SLC2A1 SLC30A9 SLC4A1 SLIRP SLK SMAD2 SMAD4 SMARCA4 SMARCA5 SMC1A SMC2 SMC3 SMC4 SMCHD1 SNAP23 SNAP29 SNAPIN
SNCA SND1 SNF8 SNPH SNRNP200 SNRNP40 SNRNP70 SNRPA1 SNRPB2 SNRPD1 SNRPD2 SNRPD3 SNRPE SNRPF SNTB2 SNX1 SNX12 SNX13 SNX14 SNX15 SNX17 SNX2 SNX27 SNX3 SNX4
SNX5 SNX6 SNX7 SNX8 SNX9 SOS1 SP1 SPC25 SPECC1L SPEG SPHK1 SPP1 SPR SPTAN1 SPTBN1 SQSTM1 SRC SRI SRM SRP14 SRP9 SRPK1 SRRM2 SRSF1 SRSF6
SRSF9 SSB SSRP1 STAG1 STAM STAMBPL1 STARD10 STARD5 STARD7 STAT1 STAT3 STAT5A STAT5B STAT6 STAU1 STEAP3 STIP1 STK10 STK16 STK3 STK33 STK38 STK39 STK4 STMN1
STOM STOML2 STON2 STRAP STX12 STX16 STX17 STX18 STX3 STX4 STX5 STX7 STXBP2 STXBP3 SUB1 SURF4 SWAP70 SYNCRIP SYNE2 SYNJ2BP TAF1 TAGLN2 TANK TAOK1 TAOK3
TAP1 TAP2 TARDBP TARS1 TBC1D1 TBC1D10B TBC1D15 TBC1D17 TBC1D4 TBC1D9B TBK1 TBKBP1 TBXA2R TCERG1 TCP1 TEC TELO2 TERF1 TESK2 TFAM TFG TFRC TGFBR1 TGFBRAP1 TGM3
THOC2 TIAL1 TICAM1 TJP1 TJP2 TLN1 TLN2 TLR3 TLR4 TLR9 TM9SF1 TMED1 TMED10 TMED2 TMED9 TMEM94 TMPO TMX1 TNFAIP8 TNFRSF14 TNFRSF1A TNIK TNK1 TNK2 TNPO1
TOM1 TOMM34 TOP1 TOP2A TP53BP1 TP53BP2 TPR TPX2 TRAF3 TRAF6 TRAIP TRAP1 TRAPPC3 TRAPPC4 TRAPPC5 TRAT1 TREM2 TRIM24 TRIM28 TRRAP TSC1 TSG101 TTC19 TTC9C TTI1
TTLL12 TTN TUBA1A TUBA1B TUBA1C TUBA4A TUBB TUBB3 TUBB4B TUBB6 TUBG1 TUBGCP2 TUFM TXK TXLNA TXLNG TXN TYK2 TYMS TYROBP U2AF2 UBA52 UBAP2L UBASH3B UBB
UBC UBE2M UBE2NL UBL5 UBR4 UCHL3 UCK2 UHRF1 ULK3 UNC93B1 UPF1 URGCP USE1 USH1C USO1 USP25 USP8 USP9X UTP18 UTRN VAC14 VAMP3 VAMP7 VAMP8 VAPA
VAPB VARS1 VASP VAV1 VAV2 VAV3 VCAM1 VCL VCP VDAC1 VDAC2 VEGFA VIM VIPAS39 VPS11 VPS16 VPS18 VPS25 VPS26A VPS28 VPS29 VPS33A VPS33B VPS35 VPS36
VPS37B VPS39 VPS45 VPS4A VPS4B VPS51 VPS52 VRK1 VTA1 VTI1A VWF WASF1 WASF2 WASF3 WASH2P WASHC2A WASHC4 WASHC5 WASL WDFY1 WDFY3 WDR36 WEE1 WLS XPO1
XPO4 XPO5 XPO7 XPOT XRCC5 XRCC6 XRN2 YARS1 YBEY YBX1 YES1 YIF1A YKT6 YTHDF2 YWHAB YWHAE YWHAG YWHAQ YWHAZ ZFPL1 ZFYVE1 ZMYM2 ZNF326 ZW10 ZWILCH
ZWINT ZYX

Link: http://www.ncbi.nlm.nih.gov/gene/6850
